# hereditary spastic paraplegia 9B

Organism: Homo sapiens
Source: Rat Genome Database disease ontology annotations
Evidence codes: IAGP association of genotype and phenotype

A hereditary spastic paraplegia that has material basis in autosomal recessive homozygous or compound heterozygous mutation in the ALDH18A1 gene on chromosome 10q24.

Genes annotated directly (1):
- ALDH18A1 (aldehyde dehydrogenase 18 family member A1): IAGP from ClinVar; IAGP from OMIM; IAGP from ClinVar PMID:17576681; 5 more

Identifier: DOID:0110825
Synonyms: autosomal recessive complex spastic paraplegia type 9B; autosomal recessive spastic paraplegia 9B; SPG9B
Parent terms: is a autosomal recessive disease; is a hereditary spastic paraplegia
